Organism: Homo sapiens
Source: miEAA, GO Annotations indirect mature

microRNAs (38):
hsa-miR-146b-5p hsa-miR-1180-5p hsa-miR-4756-5p hsa-miR-199a-5p hsa-miR-4688 hsa-miR-4441 hsa-miR-4697-5p hsa-miR-6729-5p hsa-miR-345-5p hsa-miR-1207-5p hsa-miR-3184-5p hsa-miR-6721-5p hsa-miR-486-3p hsa-miR-100-3p hsa-miR-1321 hsa-miR-423-5p hsa-miR-3200-5p hsa-miR-1237-5p hsa-miR-7114-3p hsa-miR-199b-5p hsa-miR-2277-5p hsa-miR-6754-5p hsa-miR-4270 hsa-miR-5090 hsa-miR-6805-5p
hsa-miR-4763-3p hsa-miR-570-3p hsa-miR-6775-5p hsa-miR-8068 hsa-miR-4649-5p hsa-miR-1252-5p hsa-miR-6743-5p hsa-miR-4488 hsa-miR-7106-5p hsa-miR-4739 hsa-miR-744-5p hsa-miR-3148 hsa-miR-766-5p

microRNA set: negative regulation of apoptotic process involved in metanephric collecting duct development (GO:1900215)
